# Prostate_Wang09_19genes

Organism: Homo sapiens
Source: GeneSigDB
Tissue: Prostate
Study organism: Human
Platform: affy_U133Plus2
Source paper: PMID 19351846, SuppTable51

SI table 5 Androgen-targeted genes regulated by OCM

Genes (17):
UAP1, KLK3, CENPN, PIK3R1, BABAM2, MALT1, VEGFA, APPBP2, PDE9A, OSR2, TNFRSF10B, PDIA5, KLK2, ATAD2, SOCS2, RAB3B, INSIG1
